# negative regulation of stem cell proliferation

Organism: Homo sapiens
Source: Harmonizome dataset GO Biological Process Annotations 2015
Set type: biological process

Any process that stops, prevents or reduces the frequency, rate or extent of stem cell proliferation. (Gene Ontology, GO_2000647)

Genes (15):
- BDNF (brain derived neurotrophic factor)
- BMP4 (bone morphogenetic protein 4)
- CTNNA1 (catenin alpha 1)
- CTNNBIP1 (catenin beta interacting protein 1)
- KCTD11 (potassium channel tetramerization domain containing 11)
- KDF1 (keratinocyte differentiation factor 1)
- NF1 (neurofibromin 1)
- NFIB (nuclear factor I B)
- PHF14 (PHD finger protein 14)
- SNAI2 (snail family transcriptional repressor 2)
- TGFB1 (transforming growth factor beta 1)
- TP53 (tumor protein p53)
- VAX1 (ventral anterior homeobox 1)
- WNT11 (Wnt family member 11)
- WNT5A (Wnt family member 5A)

Link: http://amigo.geneontology.org/amigo/term/GO:2000647
